Phenotype: normal snRNA pseudouridylation
Species: Schizosaccharomyces pombe
Database: PomBase single-locus phenotype annotations
Description: A cellular process phenotype observed in the vegetative growth phase of the life cycle in which intramolecular conversion of uridine to pseudouridine in an snRNA molecule is normal (i.e. indistinguishable from wild type).
Identifier: FYPO:0006085
Synonyms: normal snRNA pseudouridine synthesis; normal snRNA pseudouridylation during vegetative growth
Parent terms: is a normal cellular process during vegetative growth

Genes whose perturbation gives this phenotype (1):
- pus1 (tRNA/U2 snRNA pseudouridine synthase Lsp1): pus1delta (deletion, Enzyme assay data) PMID:28432181
